Psychiatric disorders
Homo sapiens, miEAA, MNDR precursor

microRNAs (6):
hsa-mir-137, hsa-mir-543, hsa-mir-146b, hsa-mir-129-1, hsa-mir-550a-1, hsa-mir-330
